PMC7016717 F2
Homo sapiens, Enrichr library PFOCR Pathways 2023

Study: PMC7016717
Set type: genes read from a pathway figure of a published paper
Resource: https://pfocr.wikipathways.org/

Genes (24):
- SGK1 (serum/glucocorticoid regulated kinase 1)
- BCL2 (BCL2 apoptosis regulator)
- AKT2 (AKT serine/threonine kinase 2)
- MYD88 (MYD88 innate immune signal transduction adaptor)
- BCL2A1A
- BCL2A1B
- SOCS3 (suppressor of cytokine signaling 3)
- MEF2B (myocyte enhancer factor 2B)
- IRF4 (interferon regulatory factor 4)
- BCL2A1 (BCL2 related protein A1)
- HCK (HCK proto-oncogene, Src family tyrosine kinase)
- JAK1 (Janus kinase 1)
- MYC (MYC proto-oncogene, bHLH transcription factor)
- MCL1 (MCL1 apoptosis regulator, BCL2 family member)
- MAK (male germ cell associated kinase)
- NFKBIZ (NFKB inhibitor zeta)
- EGR1 (early growth response 1)
- STAT3 (signal transducer and activator of transcription 3)
- JUN (Jun proto-oncogene, AP-1 transcription factor subunit)
- BCL2A1D
- JUND (JunD proto-oncogene, AP-1 transcription factor subunit)
- NFKB2 (nuclear factor kappa B subunit 2)
- BATF (basic leucine zipper ATF-like transcription factor)
- NFKBIA (NFKB inhibitor alpha)
